Organism: Homo sapiens
Source: Harmonizome dataset DGIdb Drug Targets 2026
Set type: drug
Association: protein-drug associations by data aggregation and curation
Measurement: association by data aggregation

Genes (12):
P2RY8 LPAR6 P2RY10 LPAR4 P2RY4 P2RY13 P2RY11 P2RY6 P2RY14 P2RY2 P2RY1 P2RY12

Set: MC-1
Link: https://dgidb.org/results?searchType=drug&searchTerms=MC-1
